Organism: Mus musculus
Source: Alliance of Genome Resources disease annotations
Evidence codes: IEA electronic annotation

Associated genes (1):
- F9 (coagulation factor IX): implicated via orthology, IEA based on F9 (Hsa)

Disease: X-linked warfarin sensitivity
An inherited metabolic disorder that is characterized by bleeding complications when given warfarin for anticoagulation and that has material basis in variation in the F9 gene on chromosome Xq27.
Identifier: DOID:0080839
Synonyms: COUMARIN SENSITIVITY, X-LINKED
Parent terms: is a warfarin sensitivity
